Structure: ureteral mesenchyme
Species: Mus musculus
Database: Alliance of Genome Resources curated wild-type expression
Identifier: EMAPA:27711
Parent terms: is a urinary system mesenchyme; part of ureter
Child terms with annotated genes: ureteral mesenchyme subepithelial layer (12); ureteral mesenchyme middle layer (1); ureteral mesenchyme outer layer (61); ureteral smooth muscle layer (85)
Aspect: anatomical structure

Genes expressed here (135):
- Dact1 (dishevelled-binding antagonist of beta-catenin 1): (TS23, RNA in situ)
- Npy (neuropeptide Y): (TS21, RNA in situ)
- Nr1h4 (nuclear receptor subfamily 1, group H, member 4): (TS23, RNA in situ)
- Dag1 (dystroglycan 1): (TS20, RNA in situ) PMID:7790379
- Slco4c1 (solute carrier organic anion transporter family, member 4C1): (TS23, RNA in situ)
- Vcan (versican): (TS20, RNA in situ); (TS23, RNA in situ)
- Prrx1 (paired related homeobox 1): (TS23, RNA in situ)
- Rxra (retinoid X receptor alpha): (TS20, RNA in situ) PMID:29093497; (TS22, RNA in situ) PMID:29093497
- Susd2 (sushi domain containing 2): (TS23, RNA in situ)
- Tgfb1i1 (transforming growth factor beta 1 induced transcript 1): (TS23, RNA in situ)
- Pdgfra (platelet derived growth factor receptor, alpha polypeptide): (TS23, RNA in situ); (TS21, RNA in situ); 2 more
- Nid2 (nidogen 2): (TS23, RNA in situ)
- Pou3f1 (POU domain, class 3, transcription factor 1): (TS23, RNA in situ)
- Prickle2 (prickle planar cell polarity protein 2): (TS23, RNA in situ)
- Hey1 (hairy/enhancer-of-split related with YRPW motif 1): (TS22, RNA in situ) PMID:35103284
- Pdlim3 (PDZ and LIM domain 3): (TS23, RNA in situ)
- Mtmr7 (myotubularin related protein 7): (TS23, RNA in situ)
- Myc (Myc proto-oncogene, bHLH transcription factor): (TS23, RNA in situ)
- Emilin1 (elastin microfibril interfacer 1): (TS23, RNA in situ)
- Tpm2 (tropomyosin 2, beta): (TS23, RNA in situ)
- Isl1 (ISL1 transcription factor, LIM/homeodomain): (TS23, RNA in situ)
- Peg3 (paternally expressed 3): (TS23, RNA in situ)
- Tcf21 (transcription factor 21): (TS21, RNA in situ) PMID:9545521; (TS23, RNA in situ)
- Meis1 (Meis homeobox 1): (TS23, RNA in situ)
- Osr1 (odd-skipped related transcription factor 1): (TS22, knock-in reporter) PMID:28724605; (TS24, knock-in reporter) PMID:28724605
- Myh11 (myosin, heavy polypeptide 11, smooth muscle): (TS23, RNA in situ)
- Ptch1 (patched 1): (TS23, RNA in situ); (TS22, RNA in situ) PMID:12399320
- Gata2 (GATA binding protein 2): (TS24, RNA in situ) PMID:30916783; (TS22, RNA in situ) PMID:30916783; 6 more
- Igf1 (insulin-like growth factor 1): (TS23, RNA in situ)
- Fgfr2 (fibroblast growth factor receptor 2): (TS22, RNA in situ) PMID:35020897; (TS20, RNA in situ) PMID:35020897; 1 more
- Jag1 (jagged 1): (TS26, immunohistochemistry) PMID:35103284; (TS22, RNA in situ) PMID:35103284; 5 more
- Foxi2 (forkhead box I2): (TS23, RNA in situ)
- Rara (retinoic acid receptor, alpha): (TS20, RNA in situ) PMID:29093497
- Gria4 (glutamate receptor, ionotropic, AMPA4 (alpha 4)): (TS23, RNA in situ)
- Id2 (inhibitor of DNA binding 2): (TS23, RNA in situ)
- Etv4 (ets variant 4): (TS23, RNA in situ) PMID:9285689
- Fgf10 (fibroblast growth factor 10): (TS26, RNA in situ) PMID:35020897; (TS22, RNA in situ) PMID:35020897; 2 more
- S1pr3 (sphingosine-1-phosphate receptor 3): (TS23, RNA in situ)
- Myct1 (myc target 1): (TS23, RNA in situ)
- Sdc1 (syndecan 1): (TS22, immunohistochemistry) PMID:7867507
- Tshz3 (teashirt zinc finger family member 3): (TS23, RNA in situ) PMID:19745106; (TS23, RNA in situ); 6 more
- Mgp (matrix Gla protein): (TS23, RNA in situ)
- Nrarp (Notch-regulated ankyrin repeat protein): (TS22, RNA in situ) PMID:35103284; (TS26, RNA in situ) PMID:35103284
- Stra6 (stimulated by retinoic acid gene 6): (TS20, RNA in situ) PMID:9203140
- Aldh1a2 (aldehyde dehydrogenase family 1, subfamily A2): (TS22, RNA in situ) PMID:29093497; (TS24, RNA in situ) PMID:29093497; 1 more
- Hes2 (hes family bHLH transcription factor 2): (TS26, RNA in situ) PMID:35103284; (TS20, RNA in situ) PMID:35103284; 2 more
- Hoxa11 (homeobox A11): (TS23, RNA in situ)
- Hand1 (heart and neural crest derivatives expressed 1): (TS23, RNA in situ)
- Rbpj (recombination signal binding protein for immunoglobulin kappa J region): (TS20, RNA in situ) PMID:35103284; (TS26, RNA in situ) PMID:35103284; 6 more
- Sparc (secreted acidic cysteine rich glycoprotein): (TS23, RNA in situ)
- Hes6 (hairy and enhancer of split 6): (TS20, RNA in situ) PMID:35103284
- Syisl (Synpo2 intron sense-overlapping lncRNA): (TS23, RNA in situ)
- Aff3 (AF4/FMR2 family, member 3): (TS21, RNA in situ); (TS23, RNA in situ)
- Rxrg (retinoid X receptor gamma): (TS20, RNA in situ) PMID:29093497; (TS22, RNA in situ) PMID:29093497
- Notch3 (notch 3): (TS22, RNA in situ) PMID:35103284; (TS20, RNA in situ) PMID:35103284; 6 more
- Gas6 (growth arrest specific 6): (TS23, RNA in situ)
- Hey2 (hairy/enhancer-of-split related with YRPW motif 2): (TS22, RNA in situ) PMID:35103284; (TS20, RNA in situ) PMID:35103284
- Eya4 (EYA transcriptional coactivator and phosphatase 4): (TS23, RNA in situ)
- Pgf (placental growth factor): (TS23, RNA in situ)
- Zmym2 (zinc finger, MYM-type 2): (TS20, RNA in situ) PMID:34935912
- Tcf7 (transcription factor 7, T cell specific): (TS23, RNA in situ)
- Casp4 (caspase 4, apoptosis-related cysteine peptidase): (TS23, RNA in situ)
- Dnm3os (dynamin 3, opposite strand): (TS23, RNA in situ)
- Bmp4 (bone morphogenetic protein 4): (TS20, RT-PCR) PMID:12399320; (TS22, RNA in situ) PMID:12399320; 1 more
- Tgfbi (transforming growth factor, beta induced): (TS23, RNA in situ); (TS21, RNA in situ)
- Gulp1 (GULP, engulfment adaptor PTB domain containing 1): (TS21, RNA in situ); (TS23, RNA in situ)
- Mdk (midkine): (TS22, immunohistochemistry) PMID:7867507
- Sgcg (sarcoglycan, gamma (dystrophin-associated glycoprotein)): (TS23, RNA in situ)
- Tshz2 (teashirt zinc finger family member 2): (TS22, RNA in situ) PMID:19745106; (TS23, RNA in situ) PMID:19745106
- Sema5a (sema domain, seven thrombospondin repeats (type 1 and type 1-like), transmembrane domain (TM) and short cytoplasmic domain, (semaphorin) 5A): (TS23, RNA in situ); (TS21, RNA in situ)
- Hes5 (hes family bHLH transcription factor 5): (TS24, RNA in situ) PMID:35103284; (TS22, RNA in situ) PMID:35103284; 2 more
- Alx1 (ALX homeobox 1): (TS23, RNA in situ)
- Aard (alanine and arginine rich domain containing protein): (TS23, RNA in situ)
- Mfap4 (microfibrillar-associated protein 4): (TS23, RNA in situ)
- Rarb (retinoic acid receptor, beta): (TS20, RNA in situ) PMID:29093497; (TS22, RNA in situ) PMID:29093497
- Col5a2 (collagen, type V, alpha 2): (TS23, RNA in situ)
- Nr2f2 (nuclear receptor subfamily 2, group F, member 2): (TS23, RNA in situ)
- Notch2 (notch 2): (TS20, RNA in situ) PMID:35103284; (TS26, immunohistochemistry) PMID:35103284; 6 more
- Fhl2 (four and a half LIM domains 2): (TS23, RNA in situ)
- Col3a1 (collagen, type III, alpha 1): (TS23, RNA in situ)
- Hes7 (hes family bHLH transcription factor 7): (TS20, RNA in situ) PMID:35103284
- Notch4 (notch 4): (TS26, RNA in situ) PMID:35103284; (TS20, RNA in situ) PMID:35103284
- Gja1 (gap junction protein, alpha 1): (TS23, RNA in situ)
- Tbx18 (T-box18): (TS20, RNA in situ) PMID:34935912; (TS20, RNA in situ) PMID:21281623
- Fgfr1 (fibroblast growth factor receptor 1): (TS22, RNA in situ) PMID:35020897; (TS24, RNA in situ) PMID:35020897; 1 more
- Npr3 (natriuretic peptide receptor 3): (TS23, RNA in situ)
- Mmrn1 (multimerin 1): (TS23, RNA in situ)
- Elavl1 (ELAV like RNA binding protein 1): (TS23, RNA in situ)
- Bach2os (BTB and CNC homology 2, opposite strand): (TS23, RNA in situ)
- Aqp1 (aquaporin 1): (TS23, immunohistochemistry)
- Lix1l (Lix1-like): (TS23, RNA in situ)
- Nebl (nebulette): (TS23, RNA in situ)
- Hoxa10 (homeobox A10): (TS23, RNA in situ); (TS20, RNA in situ) PMID:7862151
- Nfs1 (nitrogen fixation gene 1 (S. cerevisiae)): (TS23, RNA in situ)
- Tnfrsf12a (tumor necrosis factor receptor superfamily, member 12a): (TS25, immunohistochemistry) PMID:36004645
- Baz2a (bromodomain adjacent to zinc finger domain, 2A): (TS23, RNA in situ)
- Acta2 (actin alpha 2, smooth muscle, aorta): (TS23, immunohistochemistry) PMID:12399320; (TS22, immunohistochemistry) PMID:12399320; 2 more
- Mfap2 (microfibrillar-associated protein 2): (TS23, RNA in situ)
- Ptn (pleiotrophin): (TS23, RNA in situ)
- Col6a3 (collagen, type VI, alpha 3): (TS23, RNA in situ)
- Ehf (ets homologous factor): (TS23, RNA in situ)
- Ccnd1 (cyclin D1): (TS23, RNA in situ)
- Fgf7 (fibroblast growth factor 7): (TS24, RNA in situ) PMID:35020897; (TS22, RNA in situ) PMID:35020897; 2 more
- Hopx (HOP homeobox): (TS23, RNA in situ)
- Col14a1 (collagen, type XIV, alpha 1): (TS23, RNA in situ)
- Bmp5 (bone morphogenetic protein 5): (TS21, RNA in situ) PMID:9056639
- Lgals1 (lectin, galactose binding, soluble 1): (TS23, RNA in situ); (TS21, RNA in situ)
- Fgf20 (fibroblast growth factor 20): (TS23, RNA in situ)
- Col23a1 (collagen, type XXIII, alpha 1): (TS23, RNA in situ)
- Ano1 (anoctamin 1, calcium activated chloride channel): (TS23, RNA in situ)
- Vldlr (very low density lipoprotein receptor): (TS23, RNA in situ)
- Notch1 (notch 1): (TS22, immunohistochemistry) PMID:35103284; (TS20, RNA in situ) PMID:35103284; 3 more
- Csrp1 (cysteine and glycine-rich protein 1): (TS23, RNA in situ)
- Olfml3 (olfactomedin-like 3): (TS23, RNA in situ); (TS21, RNA in situ)
- Sncaip (synuclein, alpha interacting protein (synphilin)): (TS23, RNA in situ)
- Smad1 (SMAD family member 1): (TS23, RNA in situ) PMID:9566949
- Rxrb (retinoid X receptor beta): (TS22, RNA in situ) PMID:29093497; (TS20, RNA in situ) PMID:29093497
- Lrp2 (low density lipoprotein receptor-related protein 2): (TS23, immunohistochemistry)
- Pid1 (phosphotyrosine interaction domain containing 1): (TS21, RNA in situ); (TS23, RNA in situ)
- Hapln1 (hyaluronan and proteoglycan link protein 1): (TS23, RNA in situ)
- Etv5 (ets variant 5): (TS23, RNA in situ) PMID:9285689
- Ltbp1 (latent transforming growth factor beta binding protein 1): (TS23, RNA in situ)
- Ppp1r3c (protein phosphatase 1, regulatory subunit 3C): (TS23, RNA in situ)
- Foxd1 (forkhead box D1): (TS23, RNA in situ)
- Cdh11 (cadherin 11): (TS21, RNA in situ)
- Myl9 (myosin, light polypeptide 9, regulatory): (TS23, RNA in situ)
- Edaradd (EDAR associated via death domain): (TS23, RNA in situ)
- Snai2 (snail family zinc finger 2): (TS23, RNA in situ)
- Etv1 (ets variant 1): (TS23, RNA in situ) PMID:9285689
- Postn (periostin, osteoblast specific factor): (TS23, immunohistochemistry) PMID:21855915
- Rarg (retinoic acid receptor, gamma): (TS20, RNA in situ) PMID:29093497
- C1qbp (complement component 1, q subcomponent binding protein): (TS23, RNA in situ)
- Heyl (hairy/enhancer-of-split related with YRPW motif-like): (TS26, RNA in situ) PMID:35103284; (TS22, RNA in situ) PMID:35103284; 1 more
- Tgfb2 (transforming growth factor, beta 2): (TS23, RNA in situ)
- Tgm5 (transglutaminase 5): (TS21, RNA in situ); (TS23, RNA in situ)

Further genes annotated to more specific terms (24):
- Id4 (inhibitor of DNA binding 4)
- Trpv1 (transient receptor potential cation channel, subfamily V, member 1)
- Tmt1b (thiol methyltransferase 1B)
- Crim1 (cysteine rich transmembrane BMP regulator 1)
- Rassf2 (Ras association (RalGDS/AF-6) domain family member 2)
- Tac1 (tachykinin 1)
- Hhip (Hedgehog-interacting protein)
- Mylk (myosin, light polypeptide kinase)
- Tbx3 (T-box 3)
- Clic6 (chloride intracellular channel 6)
- Gk (glycerol kinase)
- Calca (calcitonin/calcitonin-related polypeptide, alpha)
- Prnp (prion protein)
- Agtr2 (angiotensin II receptor, type 2)
- Dpep1 (dipeptidase 1)
- Esrrg (estrogen-related receptor gamma)
- Slc60a2a (solute carrier family 60 member 2A)
- Igf2r (insulin-like growth factor 2 receptor)
- Inhbb (inhibin beta-B)
- Mtcl1 (microtubule crosslinking factor 1)
- Kit (Kit proto-oncogene receptor tyrosine kinase)
- Ace2 (angiotensin converting enzyme 2)
- Itgav (integrin alpha V)
- Tbx2 (T-box 2)
